# GGGAAAG

Organism: Homo sapiens
Source: miEAA, miRBase Seed family mature

microRNAs (3):
- hsa-miR-3153
- hsa-miR-6733-5p
- hsa-miR-6739-5p
